Compound: GW806742X
Species: Homo sapiens
Database: DSigDB
Evidence: kinase inhibitor profiling, GSK panel

Targets (17):
- ABL1 (ABL proto-oncogene 1, non-receptor tyrosine kinase): 13.83% of control activity at 1uM; 8.84% of control activity at 1uM; 9.8% of control activity at 1uM; 13.06% of control activity at 1uM
- AURKC (aurora kinase C): 3.47% of control activity at 1uM
- BLK (BLK proto-oncogene, Src family tyrosine kinase): 13.67% of control activity at 1uM
- CSF1R (colony stimulating factor 1 receptor): 13.88% of control activity at 1uM
- DDR2 (discoidin domain receptor tyrosine kinase 2): 11.39% of control activity at 1uM
- FLT1 (fms related receptor tyrosine kinase 1): 3.93% of control activity at 1uM
- FLT3 (fms related receptor tyrosine kinase 3): 12.58% of control activity at 1uM
- FLT4 (fms related receptor tyrosine kinase 4): 9.91% of control activity at 1uM
- KDR (kinase insert domain receptor): 0.44% of control activity at 1uM
- KIT (KIT proto-oncogene, receptor tyrosine kinase): 6.6% of control activity at 1uM; 10.14% of control activity at 1uM; 4.73% of control activity at 1uM
- MAP4K4 (mitogen-activated protein kinase kinase kinase kinase 4): 14.94% of control activity at 1uM
- MST1R (macrophage stimulating 1 receptor): 9.55% of control activity at 1uM
- NTRK1 (neurotrophic receptor tyrosine kinase 1): 9.46% of control activity at 1uM
- NTRK3 (neurotrophic receptor tyrosine kinase 3): 12.9% of control activity at 1uM
- PDGFRA (platelet derived growth factor receptor alpha): 12.8% of control activity at 0.1uM; 13.3% of control activity at 1uM; 12.88% of control activity at 1uM; 3.22% of control activity at 1uM
- RET (ret proto-oncogene): 7.88% of control activity at 1uM; 13.62% of control activity at 1uM
- SRC (SRC proto-oncogene, non-receptor tyrosine kinase): 13.45% of control activity at 1uM
